Organism: Homo sapiens
Source: Enrichr library Elsevier Pathway Collection
Set type: genes taking part in a curated pathway
Resource: http://www.transgene.ru/disease-pathways/

Genes (14):
ACTL6A, ACTR6, CARM1, CREBBP, DMAP1, H2AZ1, NCOA2, NR3C1, RUVBL1, RUVBL2, SRCAP, VPS72, YEATS4, ZNF483

Gene list: SRCAP in Chromatin Remodeling
